Metalloprotease
Homo sapiens, Human Protein Atlas

Genes (153):
ACE, ACE2, ADAM10, ADAM12, ADAM15, ADAM17, ADAM19, ADAM20, ADAM21, ADAM28, ADAM30, ADAM33, ADAM8, ADAM9, ADAMDEC1, ADAMTS1, ADAMTS10, ADAMTS12, ADAMTS13, ADAMTS14, ADAMTS15, ADAMTS16, ADAMTS17, ADAMTS18, ADAMTS2,
ADAMTS20, ADAMTS3, ADAMTS4, ADAMTS5, ADAMTS6, ADAMTS7, ADAMTS8, ADAMTS9, AFG3L2, AGBL1, AGBL2, AGBL3, AGBL4, AGBL5, AGTPBP1, AMZ1, AMZ2, ANPEP, AOPEP, ASTL, ATP23, BMP1, BRCC3, CIROP, CLCA1,
CLCA2, CLCA4, CNDP1, CNDP2, COPS5, CPA1, CPA2, CPA3, CPA4, CPA5, CPA6, CPB1, CPB2, CPD, CPE, CPM, CPN1, CPO, CPQ, CPXM1, CPZ, DNPEP, DPEP1, DPEP2, DPP3,
ECE1, ECE2, ECEL1, EEF1AKMT4-ECE2, ENPEP, ERAP1, ERAP2, ERMP1, FOLH1, IDE, KEL, LMLN, LNPEP, LTA4H, LVRN, MATCAP1, MATCAP2, MBTPS2, MEP1A, MEP1B, MIPEP, MME, MMEL1, MMP1, MMP10,
MMP11, MMP12, MMP13, MMP14, MMP15, MMP16, MMP17, MMP19, MMP2, MMP20, MMP21, MMP23B, MMP24, MMP25, MMP26, MMP27, MMP28, MMP3, MMP7, MMP8, MMP9, MPND, MYSM1, NAALAD2, NAALADL1,
NLN, NPEPPS, NRDC, OMA1, PAPPA, PAPPA2, PEPD, PHEX, PITRM1, PMPCB, PSMD14, RNPEP, RNPEPL1, SPG7, SPRTN, STAMBP, STAMBPL1, THOP1, TLL1, TLL2, TRABD2A, TRABD2B, TRHDE, XPNPEP1, XPNPEP2,
XPNPEP3, YME1L1, ZMPSTE24
